SND1 (human)
Homo sapiens, Enrichr library TRANSFAC and JASPAR PWMs

Set type: genes with a predicted binding motif of a transcription factor near the promoter
Resource: http://jaspar.genereg.net/html/DOWNLOAD/

Genes (1473):
SEPTIN5, ABCA12, ABCA9, ABCB8, ABCC11, ABCC9, ABHD12B, ABRAXAS2, ACAD10, ACAD9, ACKR5, ACSBG1, ACSL1, ACTL9, ACTN1, ACVR1, ADAD2, ADAM17, ADAM19, ADAM2, ADAMTS10, ADAMTSL2, ADCYAP1, ADD3, ADGRA3,
ADGRL3, ADIPOQ, AGAP2, AGPAT3, AICDA, AIM2, AKAP13, AKAP6, AKAP7, AKT3, ALAS2, ALDH1A2, ALDOB, ALG5, ALMS1, ALOX5AP, ALPK2, AMN1, AMOTL1, AMPD2, AMPD3, AMPH, AMY1A, ANK2, ANKK1,
ANKRD33B, ANOS1, ANPEP, ANXA6, AP1AR, AP1S2, AP2A1, AP4E1, APOBEC3H, APOL3, APRT, AQP1, AQP4, AQP7, ARAP2, ARHGAP22, ARHGAP24, ARHGAP33, ARHGEF15, ARHGEF2, ARHGEF9, ARIH2, ARL1, ARL13B, ARL5B,
ARL6IP6, ARMC10, ARMC3, ARMC5, ARMC8, ARMCX2, ARMCX3, ARSD, ASB10, ASB11, ASB6, ASCC1, ASIC5, ASL, ASS1, ATG9B, ATP12A, ATP2A1, ATP2A2, ATP5MC2, ATP5PB, ATP6V1C2, ATP8B4, AVP, AXDND1,
B2M, B3GALT4, B3GAT1, B3GAT2, B3GAT3, B9D2, BAG1, BANK1, BAX, BCAR1, BCAS4, BCL2L12, BCL6B, BDNF, BEND4, BEX1, BHLHE40, BID, BIRC2, BKGD, BLNK, BMP2K, BNIP1, BRD7, BRWD3,
BSDC1, BTBD1, BTBD19, BTF3, BTRC, BUB3, C10orf120, C15orf32, C16orf82, C19orf38, C1orf116, C1orf35, C1QA, C1QTNF6, C20orf173, C2CD2, C4orf17, C6orf132, C6orf62, C8orf34, C8orf48, C9orf163, CA13, CA4, CACHD1,
CACNG2, CACYBP, CAMK2G, CAMK2N1, CAPRIN1, CARD14, CARMIL1, CASP7, CATSPERB, CAV1, CAV3, CBFA2T3, CBX1, CCDC102B, CCDC106, CCDC120, CCDC124, CCDC169, CCDC43, CCDC47, CCDC57, CCDC7, CCDC90B, CCDC97, CCL1,
CCL23, CCL27, CCL4L1, CCL4L2, CCL7, CCM2L, CCN1, CCNB1IP1, CCND3, CCNF, CCNL2, CCR3, CCR5, CCR8, CCR9, CCRL2, CD1A, CD200R1, CD22, CD274, CD33, CD40, CD47, CD55, CD69,
CD70, CD96, CDC42EP5, CDH5, CDH7, CDK11A, CDK11B, CDK18, CDK2, CDK20, CDK5R2, CDKN2C, CDR1, CEP170B, CETN1, CFAP141, CFAP299, CFAP52, CFAP68, CFH, CFHR1, CFHR2, CFL2, CFLAR, CHAMP1,
CHCHD3, CHCHD4, CHD3, CHFR, CHI3L1, CHMP2A, CHODL, CHPT1, CHRNA2, CHST4, CHST9, CIMIP6, CITED2, CLCN2, CLDN16, CLDN5, CLEC14A, CLEC18B, CLEC2D, CLEC3B, CLEC4D, CLEC4M, CLIC3, CLPTM1L, CLTA,
CLUL1, CMBL, CMPK2, CNFN, CNNM1, CNNM2, CNNM3, CNOT11, CNTNAP4, CNTNAP5, COG5, COIL, COL22A1, COL28A1, COL2A1, COL5A1, COL7A1, COL9A1, COLQ, COMMD3, COMMD9, COPZ1, CORO2B, COX16, CPA2,
CPA6, CPEB4, CPNE2, CPO, CPPED1, CPSF6, CPVL, CPXM1, CR1L, CRB3, CREB1, CREB3L2, CRHBP, CRIPAK, CRTC3, CRYBA2, CRYGD, CSF1, CSRP1, CSTF2T, CT62, CTBP1, CTCF, CTH, CTSB,
CUL4B, CUTA, CUX1, CWC27, CXADR, CXCL1, CXCL10, CXCL5, CXCR5, CXCR6, CYB561D1, CYB5R3, CYP20A1, CYP26A1, CYP27B1, CYP2A6, CYP2A7, CYP2E1, CYP3A43, CYP4B1, DAPK2, DAZ1, DAZ2, DAZ3, DAZ4,
DAZL, DCAF8L1, DCANP1, DCST1, DCTN3, DCX, DDAH1, DDR1, DEFA1B, DEFB104A, DENND3, DENR, DGUOK, DHH, DHRS7B, DHX40, DHX57, DICER1, DIP2B, DIXDC1, DKK3, DLG3, DLL3, DLX4, DMXL2,
DNAAF10, DNAI2, DNAJB11, DNAJB2, DNAJB8, DNAL1, DNM2, DNM3, DNMT3B, DNTTIP1, DORIP1, DOT1L, DPH2, DPP4, DPP6, DSPP, DTX3, DUOX1, DUSP13B, DUSP15, DUSP5, DUSP6, DUT, EDDM3A, EEIG1,
EFNA1, EGF, EGFL7, EGFR, EHD1, EIF2AK2, ELAC2, ELAPOR2, ELK1, ELK3, ELMO1, ELP3, EML5, EN1, ENO1, ENO3, ENPP3, ENTREP1, EPDR1, EPHA6, EPN2, EPN3, EPS8L1, ERI2, ERMP1,
ERVV-2, ESYT3, ETS1, ETV3, EZR, F3, FAAP100, FABP4, FAM111A, FAM117A, FAM153B, FAM156A, FAM169A, FAM193B, FAM217A, FAM3D, FAM43A, FAM47B, FANCA, FASN, FBXL8, FBXO15, FBXO16, FBXO8, FCHSD2,
FCRL5, FCSK, FER, FERMT2, FGF1, FGF17, FGF18, FGF3, FGF5, FHOD1, FIBIN, FKBP5, FLCN, FLT3, FMO3, FN1, FNDC4, FOLR3, FOXD2, FOXP1, FOXP3, FOXP4, FRAS1, FREM1, FREM2,
FRMD3, FRY, FSCN1, FSHB, FSTL3, FUCA1, FUT8, FXYD2, FXYD4, FZD2, FZD6, G6PC1, GABARAP, GABRA3, GABRA5, GABRD, GABRP, GAD1, GADD45G, GALC, GALK2, GALNT14, GALNT15, GALNT6, GAPT,
GARIN5B, GARRE1, GARS1, GART, GATD3, GCFC2, GCKR, GDAP1, GDPD1, GEM, GET3, GFRA1, GGA2, GHRH, GINM1, GINS3, GLB1, GNAO1, GNL1, GNL3, GOLGA7, GOLM1, GOLM2, GORAB, GOSR1,
GPBP1, GPD1, GPER1, GPN2, GPR152, GPR22, GPRC5B, GRAMD2B, GRAMD4, GRB10, GRB2, GRHL1, GRHPR, GRIN3A, GRK3, GSK3B, GSN, GSTO1, GSTP1, GTF2H2, GTF2H2C_2, GTF2H5, GTF3C3, GUCA2A, GZMH,
H2AC13, H2AC6, H2BC13, H2BC21, H2BC5, H3C10, HAAO, HAX1, HCFC1, HCFC1R1, HDDC3, HEATR9, HELLS, HELQ, HEMK2, HES4, HFE, HHAT, HHIPL2, HIF1A, HMGB2, HMGCS1, HMGN4, HNF1A, HNRNPR,
HORMAD2, HOXA7, HP, HPCAL1, HPS3, HPX, HSPA12A, HSPBAP1, HTR3B, HTRA2, HYLS1, HYPK, ICAM1, IER3, IFIT2, IFNB1, IFNLR1, IFT70B, IGF2, IGFBP6, IGFL4, IGSF22, IKBKE, IL17C, IL18,
IL18BP, IL1B, IL1RN, IL25, IL27, IL32, IL36G, IL36RN, IL37, IMPA1, INCENP, INPPL1, INSC, INSIG1, INSL6, IPO5, IQCC, IQCN, IQSEC2, IQSEC3, IRF5, IRF7, IRX6, ISG20, IST1,
ITGAV, ITGB3, ITGB5, ITGB8, ITGBL1, ITPRIP, ITSN2, IWS1, JADE3, JCHAIN, JOSD2, JPT1, KANK2, KANSL3, KBTBD8, KCNA1, KCNA7, KCNB1, KCNIP4, KCNK10, KCNN3, KCNQ3, KCTD11, KCTD2, KDM1B,
KDM2A, KDM3B, KIAA1671, KIAA1958, KIF26B, KLF11, KLHL23, KLHL25, KLHL3, KLHL31, KNDC1, KREMEN2, KRT25, KRT38, KRT71, KRT74, KRTAP13-1, KRTAP9-3, L3MBTL3, LAMA3, LATS1, LCA5L, LCE1B, LCE3C, LCK,
LDLR, LEPROTL1, LGALS12, LGALS9, LGALS9B, LHFPL6, LHX2, LILRB1, LILRB2, LIMS2, LINC01588, LINC02877, LINC03124, LINGO4, LIPH, LIPT1, LMCD1, LMTK2, LNPEP, LOC100132288, LOC286238, LOC390940, LOXL2, LPXN, LRGUK,
LRPAP1, LRRC19, LRRC4C, LRRC52, LRRN4, LRRTM2, LRTOMT, LSM11, LTBP2, LTK, LY6H, LY6K, LY96, MAB21L4, MACROH2A2, MAFF, MAFIP, MALSU1, MAML2, MAN1B1, MANEAL, MANSC1, MAP1LC3A, MAP1LC3B2, MAP3K1,
MAP3K8, MAPRE2, MARF1, MARK1, MAST4, MATR3, MBNL2, MBNL3, MBTPS2, MC4R, MCC, MCUR1, MED11, MEF2C, MEN1, MEPCE, METTL25B, METTL2A, MGAT4C, MGP, MIA, MIB2, MICAL3, MIF, MINDY4,
MISO1, MKNK2, MKRN2, MLANA, MLST8, MMD, MMP9, MOB3A, MOB4, MORF4L1, MPDZ, MRO, MRPL13, MRPL24, MRPL42, MRPS16, MRPS28, MRRF, MRS2, MSH5, MSN, MSX1, MTFR1L, MTMR10, MTMR7,
MTRF1L, MUC17, MVB12B, MX1, MXI1, MYADML2, MYB, MYBL2, MYH11, MYH2, MYL7, MYO10, MYO15A, MYO1C, MYO1F, MYO1G, MYO3A, MYOCD, MYPN, N4BP2L1, NAALAD2, NAB1, NAT1, NBPF1, NBPF4,
NCAPH, NCKAP5, NDN, NDRG2, NDUFA2, NDUFA9, NDUFB6, NDUFS1, NDUFV2, NEB, NECAB3, NELFE, NELL1, NELL2, NEURL1B, NF2, NFAT5, NFATC1, NFIA, NFKB1, NFKB2, NFKBIA, NFKBIB, NFKBIZ, NIBAN2,
NIPA2, NIPSNAP3A, NKAPD1, NKX2-5, NLGN1, NLRP10, NLRP3, NME4, NOD1, NOD2, NOMO2, NOMO3, NOSIP, NOVA2, NOX4, NPW, NPY2R, NR1H2, NR1H3, NR4A1, NRARP, NRN1L, NRXN1, NRXN2, NRXN3,
NSMAF, NSMCE2, NTF4, NTRK3, NUB1, NUP107, NUP155, NUP160, NUP62, OAS1, OAS3, OCIAD2, ODF2L, ODF4, OLA1, ONECUT2, OPN4, OPRK1, OPTC, OPTN, OR10H2, OR2S2, OR4C13, OR56A1, ORC3,
ORMDL1, OSBPL6, OSCP1, OTOF, OVOL2, OXCT1, OXSR1, P2RX3, P2RX5, P2RY12, P3H2, P4HTM, PABIR3, PABPC1L, PABPN1, PACS1, PAN2, PANX1, PARN, PARP1, PARP9, PATZ1, PAX6, PCDH1, PCDH11X,
PCDH11Y, PCDH7, PCDHA4, PCDHGC3, PCED1A, PCNX4, PDAP1, PDCD2, PDE11A, PDE1B, PDE4D, PDHB, PDSS1, PEG10, PELI2, PER2, PFN1, PFN3, PGAP4, PGBD1, PGCKA1, PGM3, PHACTR3, PHF21B, PHIP,
PHLDB2, PHOX2B, PHTF2, PHYHD1, PHYHIPL, PID1, PIGH, PIH1D2, PILRA, PINX1, PIWIL1, PJA2, PKP4, PLA2R1, PLAU, PLCG2, PLEK, PLEKHB1, PLEKHB2, PLEKHF1, PLEKHO2, PLG, PLGLB2, PLLP, PLPBP,
PLTP, PLXDC2, PMM1, PMP2, PMS1, PNLIP, PNMA8A, PNPLA6, PNPO, POFUT2, POGLUT1, POLR1F, POLR1H, POLR2H, POM121C, POTEA, POU2F1, PPFIA4, PPHLN1, PPIC, PPOX, PPP1R12B, PPP1R12C, PPP1R14C, PPP1R16B,
PPP1R1B, PPP1R42, PPP2R2B, PPP5C, PPP6R3, PQBP1, PRAMEF10, PRAMEF20, PRAP1, PRDM13, PRDM8, PRDX3, PREPL, PRICKLE1, PRICKLE4, PRKAA1, PRKACA, PRKAG1, PRKAG2, PRKCE, PRKG1, PRKN, PROZ, PRPF19, PRR14,
PRR20B, PRR20C, PRR20D, PRR20E, PRR9, PRRG2, PRX, PSMA5, PSMD13, PSMD7, PTBP3, PTCD3, PTCH1, PTCHD1, PTGIR, PTGR1, PTHLH, PTPRG, PTX3, QRICH1, QTRT2, RAB15, RAB24, RAB28, RAB43,
RAB5A, RAB5B, RACK1, RAD9B, RADIL, RALGAPB, RAP1B, RAP1GAP, RAP2C, RAPGEF1, RAPGEF4, RARS2, RASAL1, RASGRP3, RBFOX1, RBKS, RBM23, RBM38, RBM44, RBM46, RBMY1A1, RBMY1B, RBMY1D, RBMY1E, RBMY1F,
RBMY1J, RBPJ, RC3H1, RC3H2, RCAN1, RDH5, RDX, REG3A, REG3G, REL, REST, REV3L, RFC1, RFX4, RFX5, RGS1, RGS19, RGS9, RHBDL2, RHBDL3, RHOC, RHOH, RIC3, RIMBP2, RIN2,
RIT2, RMDN1, RNASE13, RNASEK, RNF113A, RNF128, RNF212, ROBO4, RORC, RPA1, RPL10A, RPL22, RPL31, RPL38, RPL4, RPL7A, RPP25L, RPP40, RPS16, RPS24, RPS27A, RPS28, RPS6KA1, RPS6KA2, RPS7,
RPTN, RPUSD4, RRAGA, RRAGB, RRAS, RRM1, RSPO1, RTL8A, RTN1, RUFY3, RXRB, SAA1, SAA2, SAA2-SAA4, SACK1A, SACS, SAGE1, SAMD12, SAMD8, SAMSN1, SAPCD1, SARDH, SCAF1, SCAMP1, SCAND1,
SCG3, SCML4, SCN4B, SCRN3, SCRT1, SCYL2, SDC2, SDHC, SEC11C, SEC14L1, SEC24A, SELENOH, SEMA4G, SEMA6C, SERF1A, SERF1B, SERINC3, SERPINA12, SERPINA9, SERPINB7, SERPINB8, SERPIND1, SERPINI1, SESN2, SETDB2,
SFN, SFR1, SFTA2, SGMS2, SH2D3A, SH2D3C, SH2D4A, SH3BGR, SHC1, SIGLEC10, SIM2, SIN3A, SIRT1, SIRT2, SIRT3, SKA1, SKIC2, SLC13A3, SLC16A1, SLC17A2, SLC17A7, SLC18B1, SLC1A1, SLC22A6, SLC22A7,
SLC25A14, SLC25A23, SLC25A47, SLC2A4, SLC2A6, SLC30A6, SLC30A9, SLC34A3, SLC35B1, SLC35E2A, SLC35E3, SLC35E4, SLC38A10, SLC39A14, SLC39A2, SLC41A3, SLC45A3, SLC46A1, SLC4A5, SLC67A1, SLC6A12, SLC6A17, SLC6A4, SLC7A13, SLC7A9,
SLC8B1, SLC9A4, SLC9A5, SLCO1A2, SLFN12, SLFN14, SLFNL1, SMAD3, SMARCA4, SMARCE1, SNAP23, SNAP25, SNAPC3, SNRNP27, SNRPC, SNRPE, SNX15, SNX31, SNX32, SNX4, SNX7, SOCS7, SOX5, SP100, SPATA17,
SPATA18, SPDYA, SPDYE1, SPDYE6, SPEM1, SPINK6, SPMIP9, SPP1, SPX, SRBD1, SS18L2, STAB2, STAG2, STAP2, STARD13, STARD3, STARD3NL, STAT1, STAT6, STK24, STK38, STK39, STRA6, STX16, STXBP1,
STXBP3, STXBP5, STXBP6, SULF2, SULT1C4, SUMO4, SUPT20H, SUSD4, SUSD5, SYCP1, SYCP2L, SYDE1, SYK, SYT15, SYT2, SYT6, SYT7, TAB3, TACC2, TAF5L, TAMALIN, TANK, TAOK1, TAP2, TAPBP,
TARS2, TAS2R38, TASL, TBATA, TBC1D1, TBC1D14, TBC1D15, TBC1D19, TBC1D7, TBCCD1, TBX21, TBX22, TBX5, TCEAL1, TCEAL3, TDG, TEF, TENT2, TENT5B, TESC, TESPA1, TEX2, TEX9, TFB1M, TFDP2,
TFE3, TFF3, TFG, TGFBRAP1, THAP3, THNSL2, THPO, THRA, THRB, TICAM1, TIMM21, TIMM8A, TLCD1, TLX3, TM7SF3, TMBIM4, TMC4, TMED7, TMED7-TICAM2, TMEM106A, TMEM119, TMEM184C, TMEM185A, TMEM200B, TMEM207,
TMEM229B, TMEM233, TMEM252, TMEM41B, TMEM63A, TMOD2, TMOD3, TMPPE, TMPRSS11D, TMTC1, TNFRSF14, TNFRSF18, TNFRSF19, TNFRSF4, TNFSF13, TNFSF18, TNFSF4, TNNC2, TOM1L2, TP53INP2, TP63, TPD52L3, TPMT, TPRA1, TRAF1,
TRAF3IP3, TRAPPC4, TRAPPC6B, TRIM17, TRIM28, TRIM31, TRIM38, TRIM45, TRIM49D2, TRIM69, TRIR, TROAP, TRPC7, TRPV3, TSC22D1, TSC22D4, TSEN15, TSFM, TSLP, TTC21B, TTC28, TTC38, TTF2, TUBA3C, TUBB6,
TVP23A, TVP23B, TWF2, TXLNB, TXN, TXNDC5, TYW2, TYW3, UBAP2, UBASH3A, UBD, UBE2D3, UBE2G2, UBE2I, UBE2M, UBE2W, UBL3, UEVLD, UGT1A1, UGT1A6, UHMK1, UNC119, UNC119B, UNC45A, UNC45B,
UNC5B, UQCC3, URB1, USF1, USP37, USP50, UTY, UVRAG, VAC14, VANGL2, VARS2, VCAN, VCF2, VDAC3, VEGFA, VGLL2, VIM, VLDLR, VNN1, VPS28, VPS52, VPS53, VSX1, VTA1, VWC2L,
WDR31, WDR64, WDR7, WDR74, WDR83OS, WDR86, WNT10A, WNT5B, WNT8A, WRN, XAB2, XBP1, XIRP1, XPO1, XRN2, YAE1, YARS1, YTHDF3, YWHAB, YWHAQ, YY1, ZBED8L, ZBTB1, ZBTB25, ZC3H12D,
ZCCHC9, ZDHHC1, ZDHHC7, ZFC3H1, ZFP64, ZFP91, ZFYVE9, ZGPAT, ZHX2, ZIC2, ZMAT3, ZMYM4, ZNF12, ZNF132, ZNF133, ZNF211, ZNF283, ZNF3, ZNF30, ZNF345, ZNF365, ZNF37A, ZNF385B, ZNF408, ZNF44,
ZNF441, ZNF442, ZNF443, ZNF467, ZNF480, ZNF502, ZNF507, ZNF556, ZNF578, ZNF583, ZNF592, ZNF613, ZNF658, ZNF670, ZNF775, ZNF792, ZNF799, ZNF814, ZNF860, ZNF875, ZNF880, ZNF91, ZWILCH
